# TTC19

Organism: Homo sapiens
Source: Harmonizome dataset Pathway Commons Protein-Protein Interactions
Set type: interacting protein
Association: protein-protein associations from low-throughput or high-throughput protein-protein interaction data
Measurement: association by data aggregation

tetratricopeptide repeat domain 19. This gene encodes a protein with a tetratricopeptide repeat (TPR) domain containing several TPRs of about 34 aa each. These repeats are found in a variety of organisms including bacteria, fungi and plants, and are involved in a variety of functions including protein-protein interactions. This protein is embedded in the inner mitochondrial membrane and is involved in the formation of the mitochondrial respiratory chain III. It has also been suggested that this protein plays a role in cytokinesis. Mutations in this gene cause mitochondrial complex III deficiency. Alternatively spliced transcript variants have been found for this gene. [provided by RefSeq, Sep 2012] (NCBI Entrez Gene Database, 54902)

Genes (474):
RAB9A, STARD7, CLPB, TAGLN2, GOLPH3L, PLA2G4A, CTSA, VPS28, DIAPH1, ARHGEF10L, TAP1, VPS33B, CDC23, AP3B1, STEAP3, AP2B1, BLOC1S4, PLEKHA1, SNX6, STAT5B, GADD45GIP1, MYOF, MON2, CISD2, SCAMP2,
EPB41L2, RANBP1, AP3S1, RRAS2, GOLIM4, KLC2, HAX1, EXOC6, NRAS, BIN1, DOP1B, TAP2, LEMD3, RANGAP1, SNX13, ARHGEF1, VTA1, STAM, RPS6KA5, JAK1, MAPK13, ROCK1, CDC42BPB, VPS39, FGD4,
REPS1, RAB7A, GDI2, PPP2R1B, UPF3B, RAB1B, VPS16, WDFY3, XPOT, SNX3, AP2M1, RAC1, SEPTIN9, ZWILCH, RAB5B, RAB43, CLCN7, PRKDC, SLC30A9, GAPVD1, STAT6, ACSF2, EXOC2, MVP, ERGIC1,
ATP6V1C2, PCYOX1, DOCK1, VAPA, SCARB2, RIN1, FLII, PITPNA, ANKFY1, NAGLU, TAOK1, GTPBP1, WASHC4, ERBIN, ANXA9, PRKAA1, CHP1, SEPTIN2, COG5, CHEK1, LAMTOR3, ERLIN2, SEC61A1, SCYL1, TAOK3,
SYNJ2BP, TXLNA, RPS6KA4, SH3GLB2, VPS33A, UNC93B1, WASH2P, VAC14, VPS11, GNA11, STX7, TCAP, RUFY1, DCTN2, FERMT1, TMED1, NF2, RALA, STX3, FNBP1L, MAPK3, MAPK1, ABR, AP2A2, DNM1L,
ARAP3, EXOC3, EXOC4, PHLDA2, VPS45, TBC1D9B, ARHGEF2, PGAM5, MAP2K4, ATP6V1H, HPS6, TJP2, TBC1D10B, SEL1L, EPHB2, VAPB, RINT1, RALB, VPS18, AGK, EXOC8, ARFRP1, DTNBP1, NEU1, IST1,
DYNLL1, SNX9, MAP1S, BAIAP2, SMC1A, USP9X, SEC61B, STX12, ARL2, PHLDA3, GOLT1B, PPT1, MAPKAPK2, CHMP4A, ELMO3, ERBB3, RABL2A, IRF9, AP1S1, MCM2, COG3, SEPTIN10, HOOK1, ARL15, ZFPL1,
OSBP, ARHGAP17, RAB3GAP2, ATP6V1D, PTP4A1, ARFGEF2, SACM1L, COG4, LANCL1, SIGMAR1, YIF1A, RAB18, SH3GL2, PDS5B, NAPA, USO1, TNFAIP8, EPB41L5, TSC1, RHOF, CSNK2A2, HNF4A, NEK9, SH2D3A, ANXA6,
CLTA, PSAP, SMC4, TRAPPC4, SNX12, ATG3, ATP6V1B2, VPS36, VPS25, AP3M1, PIK3R1, OSBPL11, PRKAB1, ATP6V1A, COPB1, XPO4, FGD3, DYNC1I2, RIC8A, PIK3R4, TNK1, SNX14, MAPK14, VPS35, XPO7,
STXBP2, GRTP1, TBC1D17, WDFY1, HAUS1, BNIP1, HTT, NSF, HOOK2, SPC25, ERGIC2, TRAPPC3, BLOC1S1, SNAP29, KLC1, MYO6, MVB12A, PPP2R2A, SEC61G, VRK1, OSBPL3, SKP1, ATP6V0C, GPRC5A, OXSR1,
RAB25, APPL2, CKAP5, PLEK2, RBX1, SNX17, GSK3B, RAB1A, SH3BP1, ARHGAP18, STOML2, ILK, DYNLRB1, STXBP3, NAAA, HAUS3, KNTC1, YKT6, SYK, SEPTIN8, CHMP6, PICK1, COPZ1, SNAPIN, PLIN3,
DYNC1LI1, SPRED1, RAB35, NEDD1, PTPN9, PMF1, DOCK5, SMAD2, SNF8, CDK5, MAPK8, VPS29, TGFBRAP1, NEK6, ARL5A, RSU1, LSG1, GM2A, CAB39, SCAMP4, GALC, SHD, PRKAG1, TUBGCP2, DYNC1LI2,
ARL6IP1, LAMP1, MTOR, HIP1, STAT3, ACAP2, ATXN1, PDS5A, CLN5, UBA1, BLOC1S2, MOB1B, RHEB, LYN, SNX5, KIF5B, GOLGA7, SCAMP3, MOSPD2, EXOC5, EGFR, CALR, PACSIN2, SNX8, LAMP2,
MAP2K2, SCAMP1, ANAPC7, STK39, SGK3, SEC31A, NCAPG, SH3GLB1, SELENBP1, CLASP2, EXOC7, ARAF, STAT5A, ARHGEF26, COPB2, RPS6KA3, FIG4, ARFGEF1, EHD4, SEC22B, SNX4, RHOT2, TRAPPC5, HGS, NIBAN2,
URGCP, CDIPT, RAB2A, CDC42BPG, GBF1, STAT1, SNX27, STK38, SMAD4, ABI1, TELO2, STX17, NUDC, LIN7C, PITPNM1, WLS, ARHGAP1, RHOT1, RAB20, ECSIT, PDZD8, KIF11, VAMP3, ITPK1, SEPTIN7,
RPS6KA1, KLC4, PTPN1, TBC1D4, STX4, EHD1, SFT2D2, CASK, VPS52, GOLPH3, CALM1, SNX7, CUX1, BCAP31, AP2A1, VPS26A, PLEKHF2, USE1, PTK2B, RAB21, VPS51, CDK1, DUSP3, CIB1, SNAP23,
PTK2, HIP1R, HLA-B, RHOA, SNX1, TTI1, RAP1GDS1, EXOC1, RRAS, DGKQ, TRIM28, UBC, SNX2, SEPTIN11, SNX15, GOSR1, TM9SF1, VASP, SNTB2, ARHGAP8, ARL8B, RAB8A, ATR, ARF6, RMND1,
EXPH5, GOPC, RAB5A, KHDRBS1, ZW10, TLN1, SCFD2, TBC1D1, PCTP, PTPN6, PDCD4, CDK11A, CSNK1D, ATP6V1E1, PSEN1, LRBA, ARCN1, MAP2K3, NAPG, TBC1D15, GOSR2, GBA1, VPS37B, RAB13, STX5,
CDC42, GNAQ, COPE, OSBPL8, PRKAR2A, RAP2B, CPLX1, NKIRAS2, CDC42SE2, PPM1B, TSG101, STX18, NCSTN, AP3D1, RHOG, WASHC5, PPP1CA, SMC3, NF1, RB1, SDF4, MAD2L1, ADRM1, RAP1A

Link: http://www.ncbi.nlm.nih.gov/gene/54902
